Organism: Mus musculus
Source: miRecords validated targets

Validated targets (1):
- Abcc3 (ATP-binding cassette, sub-family C member 3): PMID 21559394

microRNA: mmu-miR-665
